# acetyl-CoA biosynthetic process

Organism: Homo sapiens
Source: Gene Ontology annotations
Aspect: biological process
Evidence codes: IBA biological aspect of ancestor; IDA direct assay; IEA electronic annotation; IMP mutant phenotype; ISS sequence or structural similarity

The chemical reactions and pathways resulting in the formation of acetyl-CoA, a derivative of coenzyme A in which the sulfhydryl group is acetylated.

Genes annotated directly (7):
- PPCS (phosphopantothenoylcysteine synthetase): involved in, IMP PMID:29754768
- MLYCD (malonyl-CoA decarboxylase): involved in, IDA PMID:10417274; IDA PMID:10455107; IDA PMID:9869665; IBA; 1 more
- ACSS1 (acyl-CoA synthetase short chain family member 1): involved in, IDA PMID:16788062; IEA; IBA
- DIP2A (DIP2 acetate--CoA ligase A): involved in, ISS
- ACAT1 (acetyl-CoA acetyltransferase 1): involved in, IDA PMID:17371050
- ACSS2 (acyl-CoA synthetase short chain family member 2): involved in, IEA; IBA
- ACLY (ATP citrate lyase): involved in, IDA PMID:1371749; IMP (part of negative regulation of ferroptosis) PMID:39881208; IEA; IBA

Further genes annotated to more specific terms (6):
PDHB, PDHA2, PDHA1, DLD, PDHX, DLAT

Identifier: GO:0006085
Synonyms: acetyl-CoA anabolism; acetyl-CoA biosynthesis; acetyl-CoA formation; acetyl-CoA synthesis
Parent terms: is a acetyl-CoA metabolic process; is a acyl-CoA biosynthetic process
Child terms with annotated genes: pyruvate decarboxylation to acetyl-CoA (6)
